Organism: Homo sapiens
Source: ChEA3 tissue library, lymphatic
Content: genes co-expressed with the factor in samples of this tissue

Co-expressed genes (300):
RLIM, CPLANE1, NUP155, DOCK7, USP33, BAG4, ZNF426, RIF1, MAGI3, KIAA1586, SAMD13, ERCC6, RO60, TBC1D32, TRPM7, TAF2, PCDHB13, WDR35, COG6, RP11-47I22.4, CEP170P1, PCDHGA4, ZNF772, ZBED6, RALGAPA1P1,
EXOC6B, ZNF658, SCML2, CNTLN, MIB1, RPGRIP1L, CNTNAP3P2, TSNAX-DISC1, CDKAL1, SLC35F5, KIDINS220, DPY19L1P1, CAND1, AC003002.6, VPS50, CDC27, B3GALNT2, UTP20, RP11-110J1.2, SLC44A5, ZNF644, SOCS6, IBTK, POLA1, FZD3,
HECTD1, CTC-325H20.7, ANKRD50, ZNF678, RELL1, PANK3, PPP6R3, PLEKHA5, GPD2, ZNF451, VPS41, PPP4R1, NOS1AP, POMK, FER, RP11-448G4.2, SPTBN2, NDUFS1, ASCC3, ANKRD36B, AC021106.1, POFUT3, SPIN1, KSR2, ZNF667,
WDR47, CDIN1, PCDHGB3, ODAD2, DOCK1, SMAD5, GPR180, ACTG1P4, TMTC3, EPRS1, NUP133, TRUB1, UBA6, ZNF649, UGGT2, TMTC2, TPR, TMEM106B, RSPH3, HBS1L, SMAD9, RANBP2, AC007256.5, TUBAP2, SMC5,
NUCKS1, CHM, ANKRD26, VPS13A, ODAD4, PKN2, ARFGEF1, RP11-203I2.2, RTTN, PRKDC, YWHAZP2, VIRMA, GPSM2, ANKRD36, FAF1, CSRNP3, VPS35, ACAP2, GRIK1, NBAS, PMCHL2, RP11-796G6.1, AL021546.6, IRAK1BP1, FASTKD2,
WDR3, FHIP1A, AC145141.1, PMS2, USP46, DIS3, RP11-79L9.2, CPSF2, RMND5A, MTR, RP11-488L18.1, UBR3, PCM1, PSG1, DDX10, ZNF704, TDRD5, NPM1P35, MPDZ, NEXMIF, PIAS2, GPR137C, STK3, FAXC, FEM1A,
LTN1, CHEK2P2, FANCB, HMGB1P11, CENPF, DPYSL5, TOR1AIP2, SGMS1, GVQW1, SEZ6, PCDHGB5, PSG9, CTB-16J4.1, XPO4, TUBB8, ATP1B1P1, EEF1A1P1, PUM1, FKTN, PCLO, RPL7P11, RB1CC1, SUCO, CYCSP48, PBOV1,
TRIP11, CTD-2206N4.4, PCDHB3, HACE1, TTL, C12orf56, RAD54B, RP11-211A18.2, RP11-61N20.3, ZYG11B, SSXP10, RP11-762H8.2, NDUFAB1P1, ZNF676, YWHAEP5, SKIC3, RPS2P48, PSMA6P1, ZNF616, PHKA1, SNAPC3, TAC3, BRWD1, KIAA1143, ARHGEF12,
CRYBG3, ZNF887P, RP11-475E11.9, PCDHB18P, ELAPOR2, SMARCAD1, AC004980.9, RP5-928E24.4, STAG2, PACRGL, KCNH6, TNKS, BRAFP1, ZFHX4, PRPF40A, KLHL23, STK32A, ZBTB41, IMPACT, RP4-614C10.1, REPS1, PALS2, ZIM2, AHCTF1, NME5,
MAP2, CAMSAP1, GOPC, PSG6, ABCB5, EDEM3, EIF4BP2, AC079753.4, CEACAMP10, RASEF, HNRNPCP6, ZNF90P3, HTR1F, ZNF189, DPPA4, TBL1XR1, UTS2B, CHD6, MKLN1, ZNF214, SEMA3E, FSIP2, MTND3P22, TPI1P1, EIF2AK4,
RP1-99E18.2, SYT14, TMEM25, AVL9, KIF1A, RGS17, CH17-12M21.1, GEMIN5, ERC2, EXOC5, QSER1, GPATCH2, RP11-20I23.1, POU3F2, DPY19L2P1, RCOR2, AC005477.1, RP11-617J18.1, POLR3DP1, ATE1, RP11-101E3.5, NEDD1, CDK19, KBTBD7, RP11-124L9.1,
PARD3, MAN1A2, HMGN2P3, TNPO1, IRX2, MSI1, RP11-65E22.2, COPB1, ZDBF2, RP13-492C18.2, HNRNPA1P15, KIF5B, RP1-179P9.3, TRAPPC8, FAM228B, PCNPP5, RP11-234A1.1, YBX1P1, HNRNPH1P3, RPS3AP34, POU5F1P4, SNRPD2P1, CAVIN4, RP11-301G23.1, AC016734.2

Transcription factor: ZZZ3 (zinc finger ZZ-type containing 3)
